# Dyskeratosis Congenita

Organism: Homo sapiens
Source: Enrichr library DisGeNET
Set type: genes associated with a disease
Resource: https://www.disgenet.org

Genes (41):
AK6, AR, ATR, BRIP1, CBX3, CD34, CSF3, CTC1, DDX11, DKC1, EPO, ETV6, GAR1, HBG2, HPSE2, KRT20, MLIP, MS4A1, NAF1, NHP2, NOP10, PARN, PPP1R1A, PUS7, RMRP,
RNPC3, RPS19, RTEL1, RTEL1-TNFRSF6B, SBDS, SHQ1, ST14, TECR, TERC, TERF1, TERT, TINF2, TP53, TPP1, USB1, WRAP53
